Organism: Homo sapiens
Source: Enrichr library Rummagene signatures
Set type: gene sets mined from supplementary tables of open-access papers
Resource: https://rummagene.com/

Labelled down (22):
- ACTN1 (actinin alpha 1)
- ADK (adenosine kinase)
- ANXA1 (annexin A1)
- APEX1 (apurinic/apyrimidinic endodeoxyribonuclease 1)
- CASP1 (caspase 1)
- EFHD2 (EF-hand domain family member D2)
- EVL (Enah/Vasp-like)
- GGCT (gamma-glutamylcyclotransferase)
- GOLM1 (golgi membrane protein 1)
- HMGN1 (high mobility group nucleosome binding domain 1)
- INHBA (inhibin subunit beta A)
- LAIR1 (leukocyte associated immunoglobulin like receptor 1)
- LAIR2 (leukocyte associated immunoglobulin like receptor 2)
- NDRG3 (NDRG family member 3)
- NQO2 (N-ribosyldihydronicotinamide:quinone dehydrogenase 2)
- OSTF1 (osteoclast stimulating factor 1)
- PLTP (phospholipid transfer protein)
- PRPS1 (phosphoribosyl pyrophosphate synthetase 1)
- PVR (PVR cell adhesion molecule)
- QPCT (glutaminyl-peptide cyclotransferase)
- RACK1 (receptor for activated C kinase 1)
- SUMF2 (sulfatase modifying factor 2)

Gene list: PMC8168470-Table 5.xlsx-Casp-4 GSDMS down-GSE116347MC38
Study: PMC8168470, GSE116347
